Organism: Xenopus laevis
Source: Alliance of Genome Resources disease annotations
Evidence codes: IEA electronic annotation

Associated genes (2):
- yme1l1.S (YME1 like 1 ATPase S homeolog): implicated via orthology, IEA based on YME1L1 (Hsa)
- yme1l1.L (YME1 like 1 ATPase L homeolog): implicated via orthology, IEA based on YME1L1 (Hsa)

Disease: optic atrophy 11
An optic atrophy characterized by delayed psychomotor development, intellectual disability, ataxia, optic atrophy, and leukoencephalopathy consistent with mitochondrial dysfunction that has material basis in homozygous or compound heterozygous mutation in the YME1L1 gene on chromosome 10p12.1.
Identifier: DOID:0111436
Synonyms: OPA11
Parent terms: is a autosomal recessive disease; is a Hereditary Optic Atrophies
